microRNA set: GPI-anchor transamidase complex (GO:0042765)
Species: Homo sapiens
Database: miEAA, GO Annotations indirect mature

microRNAs (46):
hsa-miR-16-5p hsa-miR-6739-5p hsa-miR-19a-3p hsa-miR-516b-5p hsa-miR-6730-3p hsa-miR-3157-5p hsa-miR-6733-5p hsa-miR-4782-5p hsa-miR-544b hsa-miR-642a-3p hsa-miR-877-3p hsa-miR-6128 hsa-miR-8485 hsa-miR-3153 hsa-miR-1257 hsa-miR-17-5p hsa-miR-6807-5p hsa-miR-941 hsa-miR-4526 hsa-miR-26a-5p hsa-miR-92a-3p hsa-miR-1299 hsa-let-7b-5p hsa-miR-4324 hsa-miR-29b-3p
hsa-miR-6719-3p hsa-miR-3065-3p hsa-miR-331-3p hsa-miR-125a-3p hsa-miR-1200 hsa-miR-642b-3p hsa-miR-767-5p hsa-miR-4668-5p hsa-miR-29c-3p hsa-miR-301b-5p hsa-miR-34a-5p hsa-miR-1-3p hsa-miR-3660 hsa-miR-301a-5p hsa-miR-5706 hsa-miR-29a-3p hsa-let-7e-5p hsa-miR-875-3p hsa-miR-4790-3p hsa-miR-19b-3p hsa-miR-7-5p
